Organism: Homo sapiens
Source: HGNC gene groups

Members (6):
SLU7, PDCD7, SNRNP35, YBX1, SNRNP48, SNRNP25

Further genes annotated to more specific terms (8):
SNRPE, SNRPF, SNRPN, SNRPD2, SNRPB, SNRPD1, SNRPG, SNRPD3

Gene group: U11 small nuclear ribonucleoprotein
A ribonucleoprotein complex that contains small nuclear RNA U11, a heptameric ring of Sm proteins, as well as several proteins that are unique to the U11 snRNP, most of which remain associated with the U11 snRNA both while the U11 snRNP is free or assembled into a series of spliceosomal complexes. References: PMID:15146077.
Identifier: HGNC group 2045
Child terms with annotated genes: Sm spliceosomal proteins (SNRP) (8)
